MP:0008840 abnormal spike wave discharge
Mus musculus, Enrichr library MGI Mammalian Phenotype 2017

Set type: genes associated with a phenotype

Genes (19):
- Kcnh3 (potassium voltage-gated channel, subfamily H (eag-related), member 3)
- Lgi1 (leucine-rich repeat LGI family, member 1)
- Gria4 (glutamate receptor, ionotropic, AMPA4 (alpha 4))
- Elavl3 (ELAV like RNA binding protein 3)
- Hdac4 (histone deacetylase 4)
- Atp1a3 (ATPase, Na+/K+ transporting, alpha 3 polypeptide)
- Slc10a4 (solute carrier family 10 (sodium/bile acid cotransporter family), member 4)
- Arx (aristaless related homeobox)
- Scn8a (sodium channel, voltage-gated, type VIII, alpha)
- Ube3a (ubiquitin protein ligase E3A)
- Scn1a (sodium channel, voltage-gated, type I, alpha)
- Lhx6 (LIM homeobox protein 6)
- Cacna2d2 (calcium channel, voltage-dependent, alpha 2/delta subunit 2)
- Adra2a (adrenergic receptor, alpha 2a)
- Ap3d1 (adaptor-related protein complex 3, delta 1 subunit)
- Gnao1 (guanine nucleotide binding protein, alpha O)
- Gabra1 (gamma-aminobutyric acid type A receptor subunit alpha 1)
- Cacna1a (calcium channel, voltage-dependent, P/Q type, alpha 1A subunit)
- Hcn2 (hyperpolarization-activated, cyclic nucleotide-gated K+ 2)
